# Mnt

Organism: Drosophila melanogaster
Source: GTRD 18.06
Method: at least one ChIP-seq meta-cluster of the factor in the promoter, -1000 to +100 bp from the transcription start site

Bound genes (2062):
128up, 14-3-3zeta, a, aay, Ac76E, Acat1, Ace, Ack-like, Acox57D-d, Acsl, Acsx4, Actn, Ada3, Adck1, AdipoR, Adsl, Ae2, AgmNAT, AIF, ais, Ak2, Ak3, Ak6, Akr1B, Akt,
Aldh7A1, Alg2, Alg3, Alh, alpha-Est8, alpha-Est9, alpha-Man-Ia, alpha-Man-Ib, alt, amon, ana3, Ank2, Ankle2, AnxB9, APC10, aph-1, Aptx, AQP, aralar1, Arc1, ArfGAP3, Arglu1, ArgRS, Arl1, Arp8,
Arpc2, Art3, Arts, ash2, AsnS, AspRS, asRNA:CR42871, asRNA:CR43257, asRNA:CR43875, asRNA:CR43916, asRNA:CR43957, asRNA:CR43964, asRNA:CR44069, asRNA:CR44192, asRNA:CR44367, asRNA:CR44375, asRNA:CR44512, asRNA:CR44996, asRNA:CR45135, asRNA:CR45305, asRNA:CR45481, asRNA:CR45604, asRNA:CR45620, asRNA:CR45813, asRNA:CR45928,
asRNA:CR45951, asRNA:CR45960, asRNA:CR46058, AstA-R1, AstC, asun, Atet, Atg2, Atg7, ATP8A, ATPCL, ATPsynbeta, B4, B52, bab2, bark, bbc, Bbd, bbg, bbx, BCAS2, Bcat, BckdhA, BCL7-like, bcn92,
be, bel, Bem46, beta-Man, beta-PheRS, betaggt-I, betaTub56D, betaTub97EF, bgm, bic, Bka, Blos1, bnl, boca, BOD1, bol, Boot, BORCS5, bowl, brat, Brf, brm, bru2, brun, brwl,
Btk, btsz, Bug22, Bulli, bves, Bx, by, bys, c12.1, c12.2, C1GalTA, C3G, Ca-Ma2d, cact, Cad87A, Cadps, CAH3, CAHbeta, Calr, caly, CaMKI, cana, CAP, caps, CCHa2-R,
Cchl, CCT2, CCT4, CCT8, Cds, ced-6, CenG1A, cer, cert, Cftr, cg, CG10053, CG10086, CG10098, CG10147, CG10165, CG10208, CG10283, CG10286, CG10340, CG10341, CG10413, CG10431, CG10435, CG10444,
CG10505, CG10514, CG10550, CG10555, CG10565, CG10584, CG10600, CG10602, CG10628, CG10694, CG10731, CG1074, CG10859, CG10863, CG10903, CG10911, CG10931, CG10949, CG11076, CG11151, CG11170, CG11180, CG11247, CG11267, CG11309,
CG11353, CG11417, CG1142, CG11436, CG11444, CG11523, CG11537, CG11555, CG11563, CG11583, CG11593, CG11594, CG11596, CG11597, CG11655, CG11679, CG11686, CG11699, CG11710, CG11771, CG11779, CG11788, CG11837, CG11857, CG11858,
CG11892, CG11899, CG11920, CG11961, CG11964, CG12093, CG12099, CG12128, CG12134, CG12177, CG12194, CG12213, CG1227, CG12316, CG12321, CG12325, CG12343, CG12355, CG12402, CG1246, CG12499, CG12535, CG12643, CG1265, CG1275,
CG12766, CG12773, CG12783, CG12863, CG12909, CG12926, CG12929, CG12974, CG12985, CG12991, CG12992, CG13016, CG13018, CG13096, CG13097, CG13126, CG1316, CG13185, CG13192, CG13293, CG13323, CG13334, CG13360, CG13390, CG13392,
CG13458, CG13501, CG13506, CG13510, CG13511, CG13531, CG1354, CG13579, CG13585, CG13690, CG13742, CG13807, CG13850, CG13896, CG13912, CG13917, CG13921, CG14053, CG14079, CG14085, CG14100, CG14210, CG14230, CG14232, CG14244,
CG14312, CG14339, CG14401, CG14408, CG14411, CG14434, CG14591, CG14606, CG14610, CG14629, CG1463, CG14683, CG14742, CG14762, CG14777, CG14778, CG14795, CG14805, CG14817, CG14857, CG14965, CG14968, CG14971, CG14982, CG14995,
CG15027, CG15084, CG15117, CG15120, CG15141, CG15152, CG15160, CG1523, CG15386, CG15387, CG15404, CG15514, CG15535, CG15561, CG15601, CG15715, CG1572, CG15739, CG15747, CG15771, CG15784, CG15803, CG15930, CG1607, CG1635,
CG1647, CG1662, CG16721, CG16762, CG1677, CG16799, CG16812, CG16972, CG1703, CG17036, CG17068, CG17124, CG17127, CG17187, CG17221, CG17224, CG17264, CG17266, CG17294, CG1738, CG17490, CG17544, CG17549, CG17562, CG17574,
CG17625, CG17646, CG17681, CG1774, CG17834, CG1785, CG1789, CG1792, CG17977, CG17982, CG18081, CG1812, CG18135, CG18213, CG1835, CG18428, CG18480, CG18622, CG18744, CG18745, CG18746, CG18748, CG18766, CG18809, CG1888,
CG1910, CG1927, CG1943, CG1998, CG2004, CG2017, CG2059, CG2145, CG2200, CG2201, CG2217, CG2247, CG2258, CG2260, CG2310, CG2614, CG2656, CG2698, CG2747, CG2765, CG2794, CG2875, CG2921, CG2930, CG2972,
CG2993, CG30010, CG30015, CG30016, CG30046, CG3009, CG30105, CG30122, CG30183, CG30340, CG30349, CG30373, CG30394, CG3045, CG3061, CG3071, CG3085, CG31038, CG3104, CG31075, CG31098, CG31102, CG31174, CG31198, CG31211,
CG31259, CG31279, CG31288, CG31301, CG31326, CG31368, CG31431, CG31441, CG31510, CG31650, CG31674, CG31689, CG31729, CG31759, CG31789, CG31793, CG31886, CG31957, CG3198, CG32017, CG32115, CG32264, CG32267, CG32269, CG32270,
CG32344, CG32369, CG32407, CG32409, CG32452, CG32486, CG32512, CG3253, CG32533, CG32590, CG32625, CG32669, CG32767, CG32982, CG33080, CG33099, CG33107, CG33116, CG33144, CG33169, CG33170, CG33217, CG33331, CG33332, CG3335,
CG3337, CG33514, CG33523, CG33672, CG33695, CG3376, CG3386, CG33932, CG33995, CG34034, CG34126, CG34132, CG34133, CG34164, CG34195, CG34200, CG34212, CG34347, CG3437, CG34370, CG34384, CG34396, CG3527, CG3552, CG3594,
CG3625, CG3631, CG3649, CG3698, CG3702, CG3734, CG3735, CG3788, CG3808, CG3817, CG3868, CG3902, CG3919, CG3961, CG4042, CG4049, CG4069, CG4101, CG4199, CG42238, CG42249, CG42324, CG42329, CG42371, CG42374,
CG42496, CG42497, CG42553, CG42565, CG42571, CG42671, CG42673, CG42699, CG42700, CG42724, CG42740, CG42748, CG42764, CG42806, CG42837, CG4294, CG4297, CG43066, CG43069, CG43078, CG43102, CG43110, CG43121, CG4318, CG43191,
CG43293, CG43295, CG4332, CG43325, CG43326, CG4338, CG4360, CG4364, CG43658, CG43693, CG43867, CG43897, CG44000, CG44001, CG4440, CG44774, CG4497, CG45049, CG45086, CG45087, CG45092, CG4554, CG4586, CG4607, CG4610,
CG4619, CG4627, CG4629, CG46309, CG46312, CG46315, CG4653, CG4658, CG4709, CG4716, CG4743, CG4752, CG4768, CG4806, CG4839, CG4860, CG4866, CG4927, CG5033, CG5098, CG5114, CG5126, CG5199, CG5276, CG5292,
CG5321, CG5335, CG5421, CG5439, CG5535, CG5697, CG5707, CG5727, CG5757, CG5800, CG5805, CG5819, CG5846, CG5849, CG5910, CG5946, CG6006, CG6041, CG6073, CG6153, CG6184, CG6231, CG6345, CG6415, CG6420,
CG6424, CG6470, CG6550, CG6574, CG6638, CG6650, CG6656, CG6659, CG6664, CG6700, CG6712, CG6724, CG6769, CG6785, CG6788, CG6878, CG6908, CG6937, CG6962, CG6966, CG7006, CG7029, CG7083, CG7110, CG7148,
CG7149, CG7182, CG7213, CG7246, CG7255, CG7275, CG7368, CG7369, CG7378, CG7379, CG7384, CG7386, CG7420, CG7430, CG7458, CG7536, CG7565, CG7601, CG7632, CG7639, CG7656, CG7692, CG7720, CG7728, CG7737,
CG7744, CG7768, CG7791, CG7841, CG7849, CG7943, CG7950, CG7966, CG7985, CG8010, CG8036, CG8064, CG8067, CG8079, CG8112, CG8132, CG8187, CG8188, CG8204, CG8206, CG8289, CG8320, CG8389, CG8414, CG8441,
CG8461, CG8490, CG8545, CG8578, CG8586, CG8611, CG8620, CG8661, CG8665, CG8675, CG8738, CG8839, CG8892, CG8939, CG9004, CG9008, CG9107, CG9171, CG9257, CG9281, CG9286, CG9300, CG9328, CG9331, CG9386,
CG9394, CG9399, CG9452, CG9498, CG9512, CG9586, CG9626, CG9630, CG9631, CG9643, CG9646, CG9673, CG9674, CG9727, CG9799, CG9837, CG9849, CG9896, CG9921, CG9922, Chd1, Chd64, CheA56a, CHES-1-like, chic,
chico, chif, chk, CHMP2B, chn, Chro, ci, CIA30, Ciao1, CIAPIN1, Cip4, Cipc, Cka, Cks85A, CLIP-190, clu, cm, Cmpk, CNBP, cnc, Cnep1r2, cnir, Col4a1, cold, conu,
Coq3, Coq7, cora, Corin, corn, Corp, Cortactin, COX6B, COX7C, COX8, Cp110, Cp190, cpo, CR15345, CR18217, CR33222, CR44003, Csk, Csl4, Csp, CstF50, Ctf4, Cth, Ctl2, Ctr9,
ctrip, CtsL1, cuff, Cyfip, Cyp12a4, Cyp12b2, Cyp28a5, Cyp317a1, Cyp6a2, Cyp6a20, Cyp6a22, Cyp6a23, Cyp6a9, Cyp6u1, Cyp6v1, Cyp9b2, Cyp9c1, D19A, D19B, D2hgdh, DAAM, daed, dally, dap, Dap160,
Dbct, Dbp45A, Dbp73D, Ddx1, dgt4, dgt5, Dhc36C, Dhc64C, dhd, Dhit, Dhod, DhpD, Dhps, Dic1, didum, Diedel, Dif, DIP-alpha, Dis3, Dll, dmGlut, dmt, DNaseII, dnc, dnr1,
dod, DopEcR, Dp, Dp1, dpa, Dph1, Dph3, Dph4, Dpit47, Dpp10, dpr14, dpr20, dpr6, dpy, Dr, Drat, dre4, Drep1, Drip, drn, Dscam1, Dscam4, dsd, Dsp1, dsx,
Dtwd2, DUBAI, dup, Dus2, Dus3, Dus4, dve, dx, Dyrk2, Dyrk3, Dys, Dysb, E(bx), E(spl)mbeta-HLH, E(z), E23, E2f1, E2f2, Eaat1, east, Eb1, Echs1, edl, eEF1beta, eEF1gamma,
eEF2, Efa6, egg, egr, eIF1, eIF2A, eIF2Bbeta, eIF3a, eIF3b, eIF3d1, eIF3e, eIF4A, eIF4EHP, eIF5, eIF6, Eip63E, Eip63F-1, Eip75B, Elal, elgi, elm, Elp1, Elp2, Elp3, Elp5,
Elp6, EMC5, endos, Ent2, Eogt, Epg5, eRF1, eRF3, Ero1L, Est-Q, Esyt2, ETHR, Ets96B, ex, exd, exex, Fa2h, FAM21, Fancm, Fas2, FASN1, Fatp3, FBgn0003328, FBgn0015393, FBgn0019643,
FBgn0021818, FBgn0026370, FBgn0027885, FBgn0033075, FBgn0033356, FBgn0034496, FBgn0035707, FBgn0036999, FBgn0037010, FBgn0037636, FBgn0040237, FBgn0050456, FBgn0051713, FBgn0053199, FBgn0086047, FBgn0086081, FBgn0086082, FBgn0259704, FBgn0259705, FBgn0259822, FBgn0260388, FBgn0262511, FBgn0264816, FBgn0265180, FBgn0265191,
fbl, Fbxl4, Fbxo42, Fer2LCH, Fhos, Fib, Fim, Fit1, Fkbp12, Fkbp39, fkh, Flo2, Fmo-2, fok, for, FoxK, Fpgs1, fru, fs(1)h, fs(1)K10, Fsn, fu, Fur1, fws, fz2,
Gabat, Galphaq, gammaTub23C, GAPcenA, Gapvd1, Gar1, Gart, gas, GATAe, GC1, Gclc, Gclm, Gcn5, gdl, gdl-ORF39, GEFmeso, Gfat2, Ggamma1, Ggt-1, gish, Git, GlcT, glec, Gli, GlnRS,
Glo1, Gmap, goe, gogo, Got2, Gp210, Gp93, Gpat4, Gprk2, gprs, Gr64a, grnd, gro, Grx3, Grx5, Gs2, GstD1, GstE12, GstE13, GstS1, GstT3, GstT4, H, Hat1, Hayan,
hdly, hebe, Helz, Hem, HERC2, Hers, Hexo2, His3.3B, HisRS, Hmgs, HmgZ, Hmt4-20, Hnf4, HP1b, Hpf1, hpo, hppy, HPS1, HPS4, Hrb87F, Hrb98DE, Hrd3, Hs3st-A, Hsc70-4, Hsepi,
Hsp110, Hsp27, Hsp60A, Hsp83, htk, Hus1-like, hzg, Idh3b, Idh3g, Idi, Ih, IleRS, Ilk, Ilp6, imd, inc, Indy, Ino80, InR, insc, IntS6, IntS9, Invadolysin, Inx7, Ip259,
IP3K1, IP3K2, Ipk2, Ipo9, Ir60e, Irc, Irk3, IRSp53, Iswi, ItgaPS5, Itgbn, Itpr, jagn, jar, Jarid2, jb, jbug, Jheh1, Jheh2, Jheh3, JhI-21, jim, jing, Jon99Cii, jp,
Jupiter, Jwa, Kal1, Kank, kappaTry, kay, kcc, Kdm5, Kdsr, Keap1, kek3, kel, Kif3C, klar, Kmn2, Kots, kra, kri, KrT95D, krz, kuk, kuz, kz, l(1)10Bb, l(1)G0004,
l(1)G0020, l(1)G0320, l(2)05287, l(2)09851, l(2)34Fd, l(2)37Bb, l(2)gd1, l(2)k01209, l(2)k09022, l(2)k09848, l(2)k10201, l(3)04053, l(3)07882, l(3)72Dn, l(3)neo38, l(3)neo43, l(3)psg2, L2HGDH, La, Lamtor3, lawc, Lcp9, LeuRS-m, Lfg, lig,
lilli, lin-52, Lint-1, Lipt1, Lk6, lmgA, lmgB, lncRNA:CR31044, lncRNA:CR31840, lncRNA:CR42549, lncRNA:CR43126, lncRNA:CR43130, lncRNA:CR43174, lncRNA:CR43287, lncRNA:CR43314, lncRNA:CR43611, lncRNA:CR43650, lncRNA:CR43654, lncRNA:CR44092, lncRNA:CR44133, lncRNA:CR44172, lncRNA:CR44206, lncRNA:CR44294, lncRNA:CR44299, lncRNA:CR44343,
lncRNA:CR44469, lncRNA:CR44651, lncRNA:CR44727, lncRNA:CR44757, lncRNA:CR44759, lncRNA:CR44809, lncRNA:CR44895, lncRNA:CR44994, lncRNA:CR45119, lncRNA:CR45183, lncRNA:CR45196, lncRNA:CR45313, lncRNA:CR45320, lncRNA:CR45363, lncRNA:CR45433, lncRNA:CR45463, lncRNA:CR45517, lncRNA:CR45634, lncRNA:CR45647, lncRNA:CR45954, lncRNA:CR45962, lncRNA:CR46006, lncRNA:CR46075, lncRNA:CR46085, lncRNA:CR46257,
loco, lola, Lon, LpR2, lqfR, Lrch, LRR, Ltn1, LTV1, luna, lute, M7BP, mahj, mal, Mal-A5, mam, MAPk-Ak2, Marf, mars, mask, Mat89Ba, mats, Mayo, mbc, MBD-R2,
mbm, Mcad, Mccc1, Mcm10, Mcm6, Mct1, Mdr49, mdu, MED15, MED16, MED17, MED19, MED20, MED27, MED6, Mef2, mEFG1, mEFTs, mei-38, mei-9, Mekk1, melt, Mer, MESK2, MESR3,
MESR6, MetRS, Mettl5, mew, mex1, Mfe2, mfr, mfrn, MFS10, MFS18, mge, mib1, MICAL-like, milt, mio, mip120, mir-308, mir-314, mir-3645, mir-4962, mir-4975, mir-4981, mir-8, mir-9378, Miro,
Mkk4, Mkp3, Mks1, Mlc-c, mms4, Mnat9, mnb, Mnn1, Mnr, Mo25, Moca-cyp, mod, Mon1, Mondo, moody, morgue, Mp, Mpp6, Mppe, MRG15, MrgBP, mri, Mrp4, mRpL1, mRpL10,
mRpL16, mRpL2, mRpL21, mRpL23, mRpL24, mRpL4, mRpL41, mRpL43, mRpS10, mRpS11, mRpS14, mRpS16, mRpS17, mRpS18C, mRpS2, mRpS23, mRpS31, mRpS6, msi, msn, Mt2, Mtap, mTerf5, mtgo, mthl14,
Mtpalpha, MTPAP, Mtr4, mts, mtSSB, Muc68D, mura, Mvb12, Mvk, Mybbp1A, myo, Myo28B1, MYPT-75D, mys, Mys45A, Naa15-16, Naa80, nAChRbeta1, Nadk1b, Nadsyn, nanos, Nap1, Naxd, Nbr, Ncc69,
nclb, Nct, ND-18, ND-42, Ndf, NdufV3, nebu, Nedd4, Nelf-A, Nemp, nemy, Neos, nero, Neto, neur, Nhe3, NHP2, NijA, NimC1, ninaG, nkd, Nlg4, Nlp, Nmda1, Nnp-1,
NO66, Noc1, Noc2, Noc3, Non1, Non2, Non3, Nop10, nop5, Nop56, Nop60B, Nopp140, Not1, Npc2a, Nph, nrv1, Ns1, Ns3, NSD, Nsun2, Nt5a, NT5E-2, Ntan1, NTPase, Nubp2,
nudC, nuf, Nup154, Nup160, Nup37, Nup93-2, Nup98-96, O-fut2, Oatp33Eb, Obsc, ocm, Oga, Ogg1, ome, Or88a, Orc2, Osbp, Oseg6, osp, OtopLb, oxt, p24-1, p38b, P5CDh1, pan,
PAN3, papi, par-6, pasi1, path, Patronin, Patsas, Pbp95, pcm, Pcyt1, Pde11, Pde1c, Pde8, Pdhb, Pdp, pds5, peb, Pect, pelo, peng, Pep, Pepck1, per, pes, Pex10,
Pex11ab, Pfdn2, Pfdn6, Pfrx, Pgant1, PGAP3, Pgm1, PGRP-LC, PGRP-SA, ph-d, Phax, Phs, pic, PIG-A, PIG-F, PIG-U, pit, Pits, Pitslre, Pka-C1, Pka-R2, Pkc53E, Pkc98E, PKD, Pkn,
Pld3, plh, PNPase, pnt, poe, POLDIP2, PolE1, PolI, Polr1A, Polr1C, Polr1E, Polr1H, Polr2A, Polr2E, Polr2F, Polr2H, Polr2J, Polr2K, Polr3A, Polr3E, Polr3H, PolrMT, Pop1, porin, ppan,
Ppcdc, Ppt1, prage, Prat, PRL-1, promL, Prosbeta1, Prp39, Prx2, ps, Psf1, Psi, pst, pths, PTP-ER, Ptp99A, Ptpmeg2, PTPMT1, Ptx1, puf, pug, pum, Pus7, Pvf1, Pvr,
PXo, pyr, pzg, qkr58E-1, qkr58E-2, qm, r, Rab1, Rab14, Rab27, Rab39, Rab8, Rab9, RabGGTa, Rack1, Raf, RAF2, Ran, RanBPM, RapGAP1, ras, raskol, raw, Rbbp5, Rbf,
Rbm13, Rbp6, Rcd4, Rcd5, rdgB, rdgBbeta, rdx, REG, Reg-5, Regnase-1, regucalcin, Rep, Reph, Reps, rept, REPTOR, Rgk1, Rgl, rgn, Rh5, rhea, Rho1, RhoGAP18B, RhoGAP19D, RhoGAP71E,
RhoL, Rhp, Rich, Rif1, Rift, ringer, RIOK1, RIOK2, Rme-8, RNaseZ, RNF220, RnpS1, robo1, robo2, Roe1, Rok, rost, row, RpL10, RpL10Ab, RpL11, RpL13A, RpL15, RpL17, RpL18,
RpL21, RpL23, RpL23A, RpL24, RpL24-like, RpL26, RpL27, RpL27A, RpL28, RpL29, RpL30, RpL31, RpL32, RpL34b, RpL35A, RpL36, RpL37-1, RpL37A, RpL4, RpL40, RpL5, RpL7-like, RpL7A, RpL8, RpL9,
RpLP0-like, RpLP1, Rpn3, Rpn5, Rpp14a, Rpp20, Rpp25, RpS11, RpS14b, RpS15, RpS15Aa, RpS16, RpS19a, RpS21, RpS23, RpS24, RpS26, RpS27, RpS27A, RpS28b, RpS30, RpS4, RpS6, RpS8, Rrp1,
Rrp4, Rrp42, Rrp45, Rrp5, Rrp6, Rs1, Rsbp15, Rtc1, Rtel1, Rtf1, RtGEF, ry, S6k, S6KL, Sac1, santa-maria, Sarm, Sas10, sau, Sc2, SC35, SCaMC, scaRNA:MeU5-G38, Sclp, scny,
Scox, scrib, SdhA, sds22, Sec6, Sec61alpha, Sema5c, SERCA, Set2, Set8, Setd3, SF1, Sf3a1, Sf3b3, sff, Sfmbt, Sfxn1-3, Sgf29, sgl, sgll, SH3PX1, shams, shd, shn, shop,
sick, Sik3, simj, Sirt2, Six4, Sk1, skd, Ski6, SkpA, sktl, SLIRP2, SLO2, sloth1, sloth2, Slu7, sm, SmE, Smg5, Smyd5, SNF4Agamma, sno, Snoo, snoRNA:229, snoRNA:291, snoRNA:2R:9445205,
snoRNA:2R:9445410, snoRNA:M, snoRNA:Me18S-A1576, snoRNA:Me18S-A469, snoRNA:Me18S-C1831, snoRNA:Me18S-C419, snoRNA:Me18S-G1620, snoRNA:Me18S-G1952, snoRNA:Me18S-U1356a, snoRNA:Me18S-U1356b, snoRNA:Me28S-A1666a, snoRNA:Me28S-A2113, snoRNA:Me28S-A3407a, snoRNA:Me28S-A982a, snoRNA:Me28S-C2645a, snoRNA:Me28S-C2645b, snoRNA:Me28S-C2645c, snoRNA:Me28S-C3227a, snoRNA:Me28S-C3227b, snoRNA:Me28S-C3420a, snoRNA:Me28S-G2173, snoRNA:Me28S-G3081a, snoRNA:Me28S-G3255a, snoRNA:Me28S-G980, snoRNA:Me28S-U1848,
snoRNA:Me28S-U2134a, snoRNA:Me28S-U2134b, snoRNA:Or-aca2, snoRNA:Or-aca4, snoRNA:Or-aca5, snoRNA:Or-CD11a, snoRNA:Or-CD11b, snoRNA:Or-CD11c, snoRNA:Or-CD8, snoRNA:Psi18S-1086, snoRNA:Psi18S-920, snoRNA:Psi18S-996, snoRNA:Psi28S-1153, snoRNA:Psi28S-1175a, snoRNA:Psi28S-1232, snoRNA:Psi28S-2442a, snoRNA:Psi28S-2444, snoRNA:Psi28S-2949, snoRNA:Psi28S-2996, snoRNA:Psi28S-3308, snoRNA:Psi28S-3327a, snoRNA:U14:30Ea, snoRNA:U14:30Eb, snRNA:U1:95Ca, snRNA:U5:35D,
Snx21, Snx3, so, sob, Sobp, Socs36E, Sodh2, sofe, sog, sol, Sox102F, Sox14, SP1173, sp3, spas, Spase22-23, SpdS, Spec2, sphe, spidey, spn-A, Spn42Da, Spn42Db, Spn42Dc, Spn55B,
Spn77Ba, spri, Sptr, Sptz, sqa, Sqor, Srg1, srl, srp, Srp19, Srpk79D, Sry-delta, Ssl1, SsRbeta, sta, Stacl, stau, stc, stil, stmA, stops, Stt3A, stv, stwl, stx,
Su(H), Su(P), su(r), Su(var)2-10, su(w[a]), Su(z)12, sub, subdued, Sulf1, Surf4, Suv3, Svil, swa, Swip-1, Swt1, Sxl, syd, Sys1, Syx16, Syx1A, Syx4, Taf11, TAF1B, TAF1C-like, tai,
Taldo, Tango14, Tango5, tank, tapas, tara, Tcs5, Tdh, Teh3, temp, Ten-m, Tet, TfIIB, Tgt, THADA, Thor, ThrRS, Tie, tim, Tim10, Timp, Tip60, TkR99D, Tl, Tmem131,
Tmem18, Tmem214, TMEM216, Tmx3, Tob, Toll-7, Tom20, Tom7, Tom70, Top1, Top3beta, tow, Tpr2, tra2, Traf4, TRAM, trbd, trbl, Treh, Tret1-1, Trf, Trf4-1, trio, Trm7-32, Trmt112,
Trmt6, tRNA:Ala-TGC-1-1, tRNA:Gln-TTG-2-1, tRNA:His-GTG-1-2, tRNA:His-GTG-1-3, tRNA:Ser-AGA-2-4, tRNA:Ser-TGA-1-1, tRNA:Ser-TGA-2-1, tRNA:Thr-AGT-1-4, tRNA:Trp-CCA-2-2, tRNA:Tyr-GTA-1-7, tRNA:Tyr-GTA-1-8, Trp1, trr, Trxr1, TrxT, Tsp, Tsp26A, Tsp2A, Tsp42Ef, Tsp42Eq, Tsp42Er, Tsp66E, Tsr1, tsu,
TTLL4A, TTLL5, ttv, Tusp, tyf, TyrR, tzn, U3-55K, Uba2, Ubc10, UbcE2M, Ubi-p63E, Ubr3, Uch-L5, Ude, Ufc1, Ufl1, Ufsp1, Ugalt, Ugt35B1, Ugt36D1, Ugt37A3, Ugt37D1, Uhg1, Uhg2,
Uhg3, Uhg4, Uhg8, unc-5, uncNacbeta, und, Unr, up, usp, Usp10, Usp2, Usp30, Usp32, v, ValRS, vari, velo, ver, Vha36-1, Vha55, VhaM9.7-b, VhaPPA1-1, viaf, vig, vig2,
vito, Vps13, Vps24, Vps33B, Vps50, wap, WASp, waw, wcd, wdb, wdn, Wdr37, wgn, whd, wit, wuho, wun, wun2, yem, yin, yip2, yki, Ype, yuri, Z600,
ZAP3, Zasp52, ZC3H3, Zdhhc8, zf30C, Zif, Zip48C, Zip71B, Zip99C, Ziz, ZnT63C, zpg
